Organism: Saccharomyces cerevisiae S288C
Source: Gene Ontology annotations
Aspect: biological process
Evidence codes: IGI genetic interaction

Genes annotated directly (1):
- CDC55 (protein phosphatase 2A regulatory subunit CDC55): involved in, IGI with SPO11, SPO12 PMID:27455870

GO term: achiasmate meiosis I
The first division of meiosis in which homologous chromosomes are paired and segregated from each other, occurring in the constitutive absence of chiasmata.
Identifier: GO:0000705
Synonyms: achiasmate meiosis I nuclear division
Parent terms: is a meiosis I
